DNA recombination
Danio rerio, Gene Ontology annotations

Any process in which a new genotype is formed by reassortment of genes resulting in gene combinations different from those that were present in the parents. In eukaryotes genetic recombination can occur by chromosome assortment, intrachromosomal recombination, or nonreciprocal interchromosomal recombination. Interchromosomal recombination occurs by crossing over. In bacteria it may occur by genetic transformation, conjugation, transduction, or F-duction.

Identifier: GO:0006310
Parent terms: is a DNA metabolic process
Child terms with annotated genes: recombinational repair (53); mitotic recombination (3); DNA transposition (11); somatic cell DNA recombination (10); homologous recombination (20); DNA strand invasion (1)
Aspect: biological process
Evidence codes: IBA biological aspect of ancestor; IEA electronic annotation; ISS sequence or structural similarity

Genes annotated directly (5):
- exo1 (exonuclease 1): involved in, ISS; IBA
- supv3l1 (SUV3-like helicase): involved in, ISS
- zgc:110269 (zgc:110269): involved in, IBA
- fen1 (flap structure-specific endonuclease 1): involved in, IBA
- top3a (DNA topoisomerase III alpha): involved in, IBA

Genes annotated directly: involved in, IEA (27):
- rtel1 (regulator of telomere elongation helicase 1)
- cuzd1.1 (CUB and zona pellucida like domains 1, tandem duplicate 1)
- mei4 (meiosis-specific, MEI4 homolog (S. cerevisiae))
- im:7147916 (im:7147916)
- hspa12b (heat shock protein family A (Hsp70) member 12B)
- brca2 (BRCA2 DNA repair associated)
- fancm (FA complementation group M)
- tas2r200.1 (taste receptor, type 2, member 200, tandem duplicate 1)
- lig1 (DNA ligase 1)
- rpa1 (replication protein A1)
- gng2 (G protein subunit gamma 2)
- LOC100150025 (LOC100150025)
- slx1b (structure-specific endonuclease subunit SLX1B)
- blm (BLM RecQ like helicase)
- iho1 (interactor of HORMAD1 1)
- wrn (WRN RecQ like helicase)
- ahcy (adenosylhomocysteinase)
- recql5 (RecQ helicase-like 5)
- rag2 (recombination activating gene 2)
- recql (RecQ helicase-like)
- lig3 (DNA ligase 3)
- pif1 (PIF1 5'-to-3' DNA helicase homolog (S. cerevisiae))
- xrcc5 (X-ray repair complementing 5)
- gcdhb (glutaryl-CoA dehydrogenase b)
- xrcc4 (X-ray repair complementing 4)
- zgc:113265 (zgc:113265)
- rad52 (RAD52 homolog, DNA repair protein)

Further genes annotated to more specific terms (73):
mre11a recql4 rag1 rad54b mms22l fan1 swi5 nipblb nsmce1 top2b nipbla rmi1 ppp4ca cdc45 rad21b batf mnd1 wdr48b mcm8 sfr1 trip13 sanbr hrob ppp4cb si:dkey-119f1.1
rad51 nabp1a slx4 nhej1 rhno1 hdac10 shoc1 prkdc xrcc2 meiob zswim7 zfyve26 top2a samhd1a helq firrm mcm2 nabp2 cenpx swsap1 cdc7 sycp1 rad21a mcmdc2 mcm9
ap5s1 rnf168 msh3 pgbd5 smc5 palb2 rad54l gins4 mus81 rnf8 mcm3 kat5b tmdd1 msh5 rad51d prdm9 tonsl tep1 mlh1 atm nbn rad50 rnf212
